H3K36me3 MEL cell line mm9 (part 1 of 2)
Mus musculus, Enrichr library ENCODE Histone Modifications 2015

Set type: genes marked by a histone modification in a cell type, from ChIP-seq
Resource: http://genome.ucsc.edu/ENCODE/downloads.html

Genes (3351):
0610040B10Rik, 1110036E04Rik, 1110038B12Rik, 1110038F14Rik, 1600010M07Rik, 1600012H06Rik, 1600020E01Rik, 1600029I14Rik, 1700007J10Rik, 1700008O03Rik, 1700025M24Rik, 1700034H15Rik, 1700034P13Rik, 1700047G03Rik, 1700052K11Rik, 1700063O14Rik, 1700064M15Rik, 1700086O06Rik, 1700092C10Rik, 1700094J05Rik, 1700101I11Rik, 1700109H08Rik, 1700113A16Rik, 1700123M08Rik, 1700123O20Rik,
1810024B03Rik, 1810030O07Rik, 1810034E14Rik, 1810064F22Rik, 2200002J24Rik, 2210408F21Rik, 2310001H17Rik, 2310005A03Rik, 2310009B15Rik, 2310033P09Rik, 2410002F23Rik, 2410004B18Rik, 2410006H16Rik, 2610008E11Rik, 2610020C07Rik, 2610035D17Rik, 2810021J22Rik, 2810403D21Rik, 2810408M09RIK, 2900041M22Rik, 3110070M22Rik, 3830408C21Rik, 4732471J01Rik, 4921524J17Rik, 4930413G21Rik,
4930414N06Rik, 4930417O13Rik, 4930419G24Rik, 4930444M15Rik, 4930455C13Rik, 4930467K11Rik, 4930473A02Rik, 4930474N09Rik, 4930478L05Rik, 4930502E09Rik, 4930507D05Rik, 4930522O17Rik, 4930528A17Rik, 4930539J05Rik, 4930543E12Rik, 4930548G14Rik, 4930565D16Rik, 4930565N06Rik, 4930578N18Rik, 4930579G18Rik, 4930579K19Rik, 4930593A02Rik, 4931402G19Rik, 4931403G20Rik, 4931440J10Rik,
4932414J04Rik, 4933406I18Rik, 4933408J17Rik, 4933412E12Rik, 4933427D14Rik, 4933431E20Rik, 4933431G14Rik, 4933439C10Rik, 4933440J02Rik, 5033406O09Rik, 5330413P13Rik, 5730403I07Rik, 5830416I19Rik, 5830428M24Rik, 5830454E08Rik, 6230400D17Rik, 6330549D23Rik, 6430550D23Rik, 6430562O15Rik, 6430571L13Rik, 6430706D22Rik, 6720483E21Rik, 9030204H09Rik, 9130221H12Rik, 9230112J17Rik,
9330020H09Rik, 9530068E07Rik, A230020J21Rik, A230056P14Rik, A230072C01Rik, A230073K19RIK, A330032B11Rik, A330069E16Rik, A430035B10Rik, A4gnt, A530013C23Rik, A630089N07Rik, A930019D19Rik, AA415398, Aagab, Aars1, Aars2, Aarsd1, Aasdhppt, Aatf, Abca5, Abca7, Abcb7, Abcc2, Abcf3,
Abhd10, Abhd12b, Abhd16b, Abi3, Abl2, Acaca, Acad12, Acad9, Acat1, Acbd6, Acer2, Acin1, Acly, Aco2, Acot9, Acp5, Acrbp, Acsbg1, Actb, Actg2, Actl10, Actl9, Actn3, Actr2, Actr3b,
Actr8, Actrt3, Acy3, Acyp2, Adam21, Adam8, Adat1, Adat2, Adat3, Adck2, Adgre4, Adgrg5, Adgrg7, Adhfe1, Adipor2, Adnp, Adprm, Adsl, AF357399, Afg2b, Aga, Ager, Agr2, Agrp, Agtrap,
Ahi1, AI450353, AI747448, Aifm3, Airn, AK010878, Ak3, Akap8, Akirin2, Akr1c13, Akt3, Aldh1a1, Aldh1b1, Aldh1l2, Aldh7a1, Aldh9a1, Aldoa, Aldoc, Alg5, Alkbh1, Alkbh4, Alkbh5, Alpk1, Alpl, Als2,
Alyref, Ambra1, Amh, Amigo1, Amn1, Anapc1, Anapc11, Anapc2, Anapc5, Ankrd10, Ankrd12, Ankrd17, Ankrd24, Ankrd35, Ankrd37, Ankrd42, Ankrd46, Ankrd49, Ankrd50, Ankrd61, Anln, Anxa11, Aoc2, Aoc3, Ap1g1,
Ap3m2, Ap3s2, Ap4e1, Ap4m1, Ap5s1, Apc, Aph1b, Aplf, Apobec2, Apobr, Apoe, Apool, Appl2, Araf, Arap1, Arf6, Arfgap2, Arfgap3, Arglu1, Arhgap15, Arhgap15os, Arhgap23, Arhgap25, Arhgap39, Arhgap4,
Arhgap45, Arhgap9, Arhgdia, Arhgef11, Arhgef18, Arhgef33, Arhgef4, Arhgef9, Arl10, Arl13b, Arl16, Arl2bp, Arl4d, Arl6ip1, Arl6ip6, Armc2, Armcx2, Armh1, Arpc3, Arpc5, Art4, Asb10, Asb15, Asb3, Ash1l,
Ash2l, Asns, Aste1, Atad2, Ate1, Atf4, Atg14, Atg16l1, Atg16l2, Atg4a, Atg4d, Atg7, Atic, Atl3, Atp10d, Atp2a2, Atp5f1a, Atp5f1b, Atp5mc3, Atp5mf, Atp5pb, Atp6ap1, Atp6v0b, Atp6v0c, Atp6v0c-ps2,
Atp6v0e, Atp6v1f, Atp6v1g1, Atp8b3, Atrx, Atxn2l, Atxn7, Atxn7l2, Atxn7l3b, Auh, Aurka, AV039307, AV051173, AY074887, Azin1, B130034C11Rik, B230206H07Rik, B230217C12Rik, B3galt2, B3galt4, B3gnt3, B4galt2, Bag3, Baiap2l2, Bak1,
Batf2, Batf3, Bax, Bbs2, Bbx, BC002163, BC004004, BC005537, BC005561, BC016423, BC017158, BC020402, BC021614, BC028528, BC030307, BC031181, BC048403, BC051226, BC052040, BC065397, Bc1, Bcap29, Bcas2, Bcas3os1, Bcat2,
Bcl2l1, Bcl2l15, Bcl7b, Bclaf1, Bdh2, Bet1, Bex3, Bex4, Bex6, Bhlha15, Birc2, Birc3, Birc5, Bkgd, Bloc1s6, Bltp1, Blvra, Bmpr2, Bms1, Bmx, Borcs5, Borcs7, Braf, Brca2, Brcc3,
Brd4, Brd8, Brd9, Brf2, Brwd3, Btbd16, Btbd19, Btbd6, Btf3, Btg2, Btn1a1, Btnl10, Btnl2, Bub1, Bub1b, Bub3, Bud13, Bysl, Bzw1, C030034I22Rik, C130036L24Rik, C1d, C1galt1c1, C1qbp, C1qtnf1,
C1qtnf2, C1ra, C1rl, C2cd2, C330013E15Rik, C4bp-ps1, C78339, C920009B18Rik, Ca1, Ca13, Ca2, Ca5b, Cahm, Calm2, Camk1, Camkv, Camsap3, Cand1, Cant1, Card6, Carmil3, Cars1, Casc3, Casp2, Casp4,
Cass4, Catsperd, Cblb, Cbx1, Cbx3, Cby1, Ccar1, Ccdc116, Ccdc120, Ccdc121rt3, Ccdc141, Ccdc142, Ccdc146, Ccdc157, Ccdc163, Ccdc174, Ccdc180, Ccdc181, Ccdc186, Ccdc22, Ccdc25, Ccdc32, Ccdc34, Ccdc43, Ccdc51,
Ccdc59, Ccdc9b, Ccin, Ccl25, Ccl27a, Ccna2, Ccnb1, Ccnb1ip1, Ccnf, Ccng2, Ccnh, Ccnk, Ccnl1, Ccnl2, Ccnt1, Ccr1, Ccr2, Ccr3, Ccr5, Ccrl2, Cct2, Cct3, Cct4, Cct6a, Cct6b,
Cct7, Cct8, Ccz1, Cd180, Cd200r3, Cd200r4, Cd226, Cd248, Cd276, Cd300lf, Cd302, Cd320, Cd3g, Cd46, Cd55b, Cd59a, Cd68, Cd69, Cd7, Cd72, Cd82, Cd86, Cd99l2, Cdc16, Cdc20,
Cdc25b, Cdc26, Cdc27, Cdc37, Cdc42ep1, Cdc7, Cdca2, Cdca4, Cdcp2, Cdk1, Cdk10, Cdk11b, Cdk2, Cdk4, Cdkl2, Cdkl4, Cdkn2b, Cdo1, Cdv3, Cebpz, Celf1, Celf5, Cenpi, Cenpk, Cenpq,
Cenpw, Cep112, Cep135, Cep15, Cep170, Cep19, Cep290, Cep295, Cep44, Cep57, Cep76, Cep85l, Cep89, Cep95, Cep97, Cfap141, Cfap20, Cfap206, Cfap276, Cfap53, Cfap57, Cfap70, Cfi, Cfl1, Cfl2,
Cfp, Cgas, Cggbp1, Cgn, Champ1, Chaserr, Chchd1, Chchd2, Chchd6, Chchd7, Chd2, Chd8, Cherp, Chit1, Chm, Chn1os3, Chpf2, Chpt1, Chst11, Chst14, Chtf8, Chtop, Cib2, Cideb, Cimap1b,
Cimap1c, Cirbp, Ciroz, Cisd2, Ckap2, Ckap5, Cks2, Clasrp, Clca1, Clcf1, Clcn5, Clcn7, Clec10a, Clec11a, Clec12a, Clec2m, Clec4a2, Clec4e, Clec9a, Clhc1, Clint1, Clip2, Clk1, Cltc, Cmas,
Cmtm5, Cmtr2, Cnbp, Cnot10, Cnot12, Cnot6, Cnot7, Cnot9, Cnppd1, Cnpy2, Cnpy3, Coa5, Cog3, Cog6, Col23a1, Commd4, Commd7, Commd9, Cop1, Copb1, Copb2, Copg1, Cops7b, Coq8a, Cox11,
Cox15, Cox20, Cox5b, Cox6a2, Cox6b1, Cox6b2, Cox6c, Cox7c, Cox7c-ps1, Coxfa4, Cp, Cpa1, Cpap, Cpeb4, Cpne7, Cpox, Cpq, Cpsf7, Cpt1b, Cpt1c, Cpt2, Cpxcr1, Cpxm1, Cr1l, Cradd,
Crb1, Crb3, Crbn, Crebzf, Crisp2, Crk, Crppa, Crtap, Crxos, Csf2rb, Csf2rb2, Csnk1a1, Csnk1g3, Csnk2a2, Csrnp1, Cstad, Cstb, Cstf1, Cstf2, Cstpp1, Ctbs, Scp2, Ctf1, Cth, Ctla2a,
Ctnnb1, Ctnnbip1, Ctps2, Ctsw, Ctsz, Ctxn1, Ctxnd2, Cuedc1, Cul4b, Cutc, Cwc15, Cwf19l1, Cyb561d2, Cyb5b, Cyb5r1, Cyp17a1, Cyp27a1, Cyp4b1, Cyp4b1-ps2, Cyp4f16, Cyp4f17, Cyp51, Cyth4, D030040B21Rik, D130020L05Rik,
D2hgdh, D430020J02Rik, D4Ertd617e, D5Ertd605e, D930015M05Rik, Dalrd3, Dapk2, Daxx, Dazap2, Dbf4, Dbt, Dbx2, Dcaf1, Dcaf12, Dcaf5, Dcaf8, Dcp1b, Dctn2, Dctn3, Dctn5, Ddb1, Ddb2, Ddi2, Ddit3, Ddrgk1,
Ddt, Ddx17, Ddx18, Ddx24, Ddx25, Ddx39b, Ddx43, Ddx46, Ddx5, Ddx52, DEAR1, Defb19, Dek, Dennd1c, Dennd5a, Dennd6a, Depdc7, Deptor, Derl2, Dgke, Dgkq, Dglucy, Dhcr7, Dhps, Dhrs11,
Dhrs4, Dhx36, Diaph3, Dkkl1, Dlat, Dlg4, Dlgap5, Dll4, Dlx1as, Dmac2, Dmxl1, Dnaaf19, Dnaaf2, Dnah1, Dnai1, Dnaja1, Dnaja2, Dnajb14, Dnajb2, Dnajb7, Dnajc1, Dnajc14, Dnajc18, Dnajc2, Dnajc22,
Dnajc24, Dnajc25, Dnajc7, Dnajc8, Dnal1, Dnali1, Dnase2b, Dnd1, Dok3, Dok4, Dolk, Donson, Dpep2, Dpp3, Dpp4, Dqx1, Dscc1, Dsel, Dtd1, Dtl, Dtwd1, Dtx3, Dtymk, Dubr, DUSP13,
Dusp28, Dusp9, Dut, Dvl2, Dxz4, Dync1i2, Dync1li2, Dynlrb1, Dynlt2b, Dynlt3, Dynlt5, Dyrk1b, Dyrk4, E030018B13Rik, E130018N17Rik, E130304I02Rik, E230016K23Rik, E2f5, E2f6, E2f8, E330020D12Rik, Eaf1, Ebna1bp2, Ebp, Eci1,
Edc3, Edrf1, Eef1b2, Eef1g, Eef2, Efhd2, Efl1, Efna4, Efr3b, Eftud2, Ehd2, Ehd4, Ehhadh, Ehmt1, Ei24, Eid1, Eid3, Eif1, Eif1b, Eif2a, Eif2b3, Eif2b4, Eif2b5, Eif2s3y, Eif3a,
Eif3c, Eif3e, Eif3f, Eif3g, Eif3l, Eif3m, Eif4a1, Eif4a2, Eif4e, Eif4ebp2, Eif4ebp3, Eif4g2, Eif5, Eif5a2, Elavl1, Eldr, Elf2, Ell3, Elmod2, Elob, Elof1, Elovl3, Elp3, Emc9, Eme1,
Emp3, Emsy, Enkur, Eno2, Eno3, Enoph1, Enpp5, Ensa, Enthd1, Entpd4, Entr1, Ep400, Epb41l5, Epb42, Epm2a, Epn1, Epor, Eps15, Ercc6, Erfe, Erich4, Erich6, Erlec1, Erlin2, Esco1,
Esco2, Esd, Espnl, Etf1, Etnk2, Etohd2, Ets1, Etv3, Ewsr1, Exo1, Exoc1, Exoc4, Exoc6, Exoc7, Exog, Exosc10, Exosc8, F2rl2, F730035M05Rik, F930017D23Rik, Fa2h, Faf2, Fahd2a, Fam110a, Fam110c,
Fam114a1, Fam114a2, Fam174c, Fam185a, Fam193a, Fam204a, Fam219a, Fam221a, Fam228b, Fam229b, Fam241a, Fam32a, Fam50a, Fam76b, Fam89b, Fam91a1, Fam98b, Fanca, Fancl, Farp2, Fastkd1, Fbf1, Fbrs, Fbxl12, Fbxl12os,
Fbxo10, Fbxo24, Fbxo3, Fbxo30, Fbxo4, Fbxo43, Fbxo5, Fbxo7, Fbxw2, Fbxw8, Fcer1a, Fcer1g, Fcgr1, Fem1c, Fer, Fermt3, Fgd2, Fgf11, Fgf18, Fgl2, Fip1l1, Fkbp11, Fkbpl, Fkrp, Fktn,
Fli1, Flot1, Flt3l, Flywch2, Fmo5, Fn3k, Fnip1, Fnta, Fntb, Foxa3, Foxo3, Foxred2, Fra10ac1, Frmpd1os, Frrs1, Frs3, Ftdc2, Ftl1, Ftx, Fuca2, Fundc1, Furin, Fus, Fut1, Fut7,
Fuz, Fxr2, Fxyd4, Rufy3, G3bp1, G530011O06Rik, Gab3, Gabarap, Gabarapl1, Gabpb2, Gadd45gip1, Gal3st2c, Galk1, Galk2, Galnt6, Garin2, Garre1, Gars1, Gas5, Gatad2b, Gatd3a, Gbe1, Gbgt1, Gbp2, Gbp3,
Gcfc2, Gcn1, Gdap2, Gdf9, Gdi1, Gem, Gfm2, Gga2, Ggact, Ggcx, Ggnbp1, Ggt6, Ghitm, Ghrl, Gid8, Gigyf1, Gigyf2, Gins3, Gins4, Gjc2, Gkn3, Gla, Gli1, Glipr1, Glmp,
Glod4, Glod5, Glrx3, Glt8d2, Gltp, Gltpd2, Glyr1, Gm10052, Gm10432, Gm10433, Gm10509, Gm10785, Gm10789, Gm11413, Gm11517, Gm11545, Gm11696, Gm11944, Gm12191, Gm12238, Gm12359, Gm12669, Gm13031, Gm13032, Gm14207,
GM14548, Gm15328, Gm15408, Gm15421, Gm15471, Gm15708, Gm15760, Gm15772, Gm15880, Gm16023, Gm16287, Gm1653, Gm16576, Gm16677, Gm16894, Gm16973, Gm17066, Gm19619, Gm20199, Gm20257, Gm20337, Gm20604, Gm2061, Gm2848, Gm2a,
Gm3086, Gm3219, Gm38431, Gm4285, Gm4598, Gm527, Gm5512, Gm5617, Gm5643, Gm5801, Gm6034, Gm6116, Gm6607, Gm6654, Gm6793, Gm9079, Gmps, Gna15, Gnai3, Gnb3, Gng12, Gng3, Gng8, Gnl3, Gnpda1,
Gnpda2, Gnptg, Gns, Golga4, Golga7b, Golph3, Got2, Gp5, Gp9, Gpatch1, Gpatch2l, Gpatch4, Gpbp1, Gpbp1l1, Gpi1, Gpn1, Gpr171, Gpr174, Gpr84, Gprc5a, Gpsm3, Gpx1, Gpx2-ps1, Gpx5, Gramd1c,
Gramd2a, Grap2, Grin2c, Grpel1, Grwd1, Gsdma, Gsdmd, Gsta3, Gstk1, Gstm4, Gstm5, Gstm7, Gsto2, Gstp1, Gstt3, Gtf2b, Gtf2h1, Gtpbp4, Gtpbp6, Gtsf1, Guk1, Gyg1, Gypa, Gzmb, H1f1,
H1f6, H2-K2, H2-Oa, H2-Ob, H2-Q4, H2ax, H3c1, H3f3a, H3f5, H4c9, Hacd2, Hapstr1, Haspin, Hat1, Haus1, Haus3, Haus6, Havcr2, Hba-a2, Hbb-b1, Hbb-b2, Hbb-bh1, Hbb-bh2, Hbb-bs, Hbegf,
Hbq1b, Hcfc2, Hcls1, Hcst, Hdac4, Hddc2, Hdhd3, Heatr1, Heatr5a, Hebp1, Hdc, Hectd3, Hectd4, Heg1, Hells, Helz, Hemgn, Hemk2, Herc3, Hes1, Hes2, Hes7, Hey2, Hfe, Hgh1,
Hgs, Hgsnat, Higd1a, Higd1b, Hirip3, Hlx, Hmgb1, Hmgcs2, Hmgn1, Hmgn2, Hnrnpa1, Hnrnpa2b1, Hnrnpa3, Hnrnpab, Hnrnpc, Hnrnpdl, Hnrnph1, Hnrnph2, Hnrnpk, Hnrnpl, Hnrnpm, Hnrnpu, Hnrnpul2, Homer3, Homez,
Hoxc4, Hoxc6, Hp1bp3, Hpdl, Hprt1, Hps5, Hrh4, Hsbp1, Hsd11b2, Hsd17b7, Hsd17b8, Hsf2, Hsf4, Hsf5, Hsp90aa1, Hsp90ab1, Hsp90b1, Hspa14, Hspa5, Hspb6, Hspb9, Htr2b, Hus1b, Hyal1, Hycc1,
Hyls1, I830077J02Rik, Ice2, Ids, Ier5, Iffo1, Ifi27, Ifi27l2a, Ifi27l2b, Ifi35, Ifit1bl1, Ifit2, Ift122, Ift25, Ift56, Ift74, Ift80, Ift81, Ift88, Igf2r, Igflr1, Iho1, Ikbkb, Ikbke, Il11ra1,
Il13, Il17d, Il18, Il18bp, Il18r1, Il1r1, Il1rl2, Il20ra, Il21r, Il23a, Il2rg, Il31ra, Il5ra, Il6, Ilf2, Ilf3, Ilkap, Impa1, Impact, Impdh2, Inca1, Inhca, Ino80e, Inpp4a, Inpp5e,
Insig1, Rif1, Insl6, Ints10, Ints15, Ints5, Ints6, Ints7, Ip6k2, Ipo4, Ipo7, Ipp, Iqcb1, Iqcg, Iqch, Irak1, Ireb2, Irf1, Isca1, Isg15, Isoc2a, Itga10, Itga6, Itgal, Itgb1bp2, Itgb2,
Itih5, Itpripl1, Iws1, Jade3, Jak3, Jmjd7, Jtb, Junb, Kansl2, Kansl3, Kash5, Katna1, Katnal2, Katnbl1, Kbtbd3, Elk1, Kcnj10, Kcnj13, Kcnk5, Kcnk6, Kcnn1, Kcnrg, Kctd11, Kctd9, Kdm1a,
Kdm2a, Kdm4d, Rbp2, Kdm6b, Kel, Khdc4, Kif13b, Kif14, Kif20a, Mpp1, Kif3b, Kif4, Kif9, Kifap3, Kifbp, Kifc2, Sco1, Klf10, Klhdc9, Klhl24, Klhl25, Klhl7, Klhl9, Klrb1f, Knl1,
Knop1, Kpna2, Kri1, Krr1, Krtcap3, Kti12, Ktn1, L1cam, Lage3, Lair1, Lamb2, Lamtor3, Lamtor4, Lancl2, Laptm4a, Lars2, Lats1, Lcor, Lcorl, Ldah, Ldha, Dld, Ldlrad3, Lekr1, Lenep,
Letm1, Lgals3, Lgr6, Lias, Lilra6, Lima1, Lime1, Lin52, Lin7c, Lix1, Llph, Lman1, Lman2, Lmf2, Lmtk2, LOC100504703, LOC106740, LOC547349, LOC666331, Lpar5, Lpcat2, Lpcat3, Sap25, Lrguk, Lrrc10,
Lrrc2, Lrrc25, Lrrc27, Lrrc39, Lrrc58, Lrrc63, Lrrcc1, Lrsam1, Lsm5, Lsmem1, Ltap1, Ltbr, Ltc4s, Luc7l, Luc7l3, Ly6e, Ly75, Lypd8, Lypla2, Lysmd1, Lztfl1, Lzts3, Macroh2a1, Mad2l1bp, Mafk,
Bap1, Mak16, Malat1, Maml1, Man2b2, Man2c1, Manbal, Manf, Map2k4, Map3k20, Map4k1, Map4k2, Mapda, Mapk1ip1l, Mapk3, Mapk8, Marchf2, Mars2, Marveld2, Mast1, Mast3, Mat2a, Matr3, Maz, Mbip,
Mbnl2, Mc5r, Mccc1, Mcee, Mcl1, Mcm2, Mcm4, Mcm5, Mcm7, Mcm9, Mcts1, Mcts2, Mcu, Mdc1, Mdm2, Mdp1, Med10, Med20, Med22, Med24, Med26, Med27, Med7, Med8, Meig1,
Mettl15, Mettl22, Mettl25, Mettl6, Mfap3, Mff, Mfge8, Mfn1, Mfsd1, Mfsd11, Mfsd2b, Mgl2, Mgrn1, Mia, Mia2, Mib1, Mical3, Micall1, Miga1, Mindy3, Mios, Mipep, Mipol1, Mir101b, Mir103-1,
Mir103-2, Mir106b, Mir125a, Mir128-1, Mir1306, Mir130b, Mir133a-1, Mir141, Mir144, Mir150, Mir15a, Mir15b, Mir16-1, Mir16-2, Mir17, Mir17hg, Mir18, Mir1843a, Mir1843b, Mir185, Mir186, Mir1892, Mir1896, Mir1898, Mir1902,
Mir191, Mir1930, Mir1933, Mir194-1, Mir1949, Mir1953, Mir1955, Mir1956, Mir1960, Mir1964, Mir1966, Mir1967, Mir1981, Mir199a-1, Mir19a, Mir19b-1, Mir1a-2, Mir1b, Mir200c, Mir207, Mir20a, Mir215, Mir22, Mir221, Mir222,
Mir223hg, Mir25, Mir26a-2, Mir29b-2, Mir29c, Mir301, Mir301b, Mir302a, Mir302b, Mir302c, Mir302d, Mir3061, Mir3064, Mir3066, Mir3068, Mir3069, Mir3076, Mir3077, Mir3082, Mir3091, Mir3094, MIR3096, MIR3096B, Mir30a, Mir30b
